# Liver Development (GO:0001889)

Organism: Homo sapiens
Source: Enrichr library GO Biological Process 2026
Set type: genes annotated to a Gene Ontology biological process
Resource: http://www.geneontology.org/

Genes (40):
E2F8, PRKCSH, MET, PROX1, UGT1A6, NKX2-8, PKD2, IL6, TGFBR3, CEBPA, UGT1A5, XBP1, UGT1A9, E2F7, NPHP3, CCDC39, CEBPG, UGT1A10, ARID5B, NF1, CCDC40, CDK5RAP3, CEBPB, GFER, PHF2,
UGT1A8, UGT1A3, UGT1A4, CITED2, PCK2, PCSK9, UGT1A1, PCK1, COBL, LSR, AURKA, UGT1A7, ZIC3, WNT4, DNAAF1
